Lipoid pneumonia
Homo sapiens, Human Phenotype Ontology gene annotations

A specific form of lung inflammation that results from accumulation of lipids in the alveoli. Lipoid pneumonia can be either exogenous or endogenous in cause based on the source of the lipid.

Identifier: HP:0033364
Parent terms: is a Abnormal pulmonary interstitial morphology

Genes with this phenotype in their diseases (1):
- DNAJB4 (DnaJ heat shock protein family (Hsp40) member B4): congenital myopathy 21 with early respiratory failure (OMIM:620326, 1/1)
